GO term: lyase activity
Species: Pseudomonas aeruginosa PAO1
Database: Gene Ontology annotations
Description: Catalysis of the cleavage of C-C, C-O, C-N and other bonds by other means than by hydrolysis or oxidation, or conversely adding a group to a double bond. They differ from other enzymes in that two substrates are involved in one reaction direction, but only one in the other direction. When acting on the single substrate, a molecule is eliminated and this generates either a new double bond or a new ring.
Identifier: GO:0016829
Parent terms: is a catalytic activity
Child terms with annotated genes: protoporphyrin ferrochelatase activity (2); carbon-carbon lyase activity (60); carbon-oxygen lyase activity (79); carbon-nitrogen lyase activity (24); carbon-sulfur lyase activity (12); phosphorus-oxygen lyase activity (8); carbon phosphorus lyase activity (1); sirohydrochlorin ferrochelatase activity (1); protein-DNA covalent cross-linking activity (1)
Aspect: molecular function
Evidence codes: IBA biological aspect of ancestor; IEA electronic annotation

Genes annotated directly (1):
- PA3682 (hypothetical protein): enables, IBA

Genes annotated directly: enables, IEA (28):
dsdA, ltaE, fumC1, PA4485, PA4188, PA0881, algL, argH, PA3131, aspA, PA1222, pcaB, PA3181, PA4333, PA1254, PA0851, PA3377, PA4000, PA5245, dapA, PA0223, thiC, fumC2, purB, prpD,
PA3517, PA3516, PA0902

Further genes annotated to more specific terms (158):
aceA, acnA, acnB, arnA, aroB, aroC, aroQ1, aroQ2, aruI, atuE, catB, coaC, cobC, cobD, cyaA, cyaB, cynS, cynT, cysG, cysK, edd, eno, eutB, exoY, fabA,
fabZ, fadB, fda, folB, folX, gcl, gloA, gloA1, gloA2, gmd, hemB, hemD, hemE, hemH, hisB, hisF2, hpcG, hutH, hutU, ilvA1, ilvA2, ilvD, ispF, ldcA, leuC,
leuD, liuC, liuE, lysA, mdcD, mdlC, metZ, mltB1, mltD, moaA1, moaA2, moaC, mutM, nth, PA0102, PA0242, PA0254, PA0399, PA0400, PA0468, PA0745, PA0794, PA0878, PA0975, PA1018,
PA1023, PA1135, PA1164, PA1171, PA1211, PA1255, PA1346, PA1514, PA1516, PA1629, PA1683, PA1737, PA1772, PA2104, PA2215, PA2216, PA2666, PA2683, PA2706, PA2719, PA2722, PA2865, PA2963, PA3302, PA3427,
PA3471, PA3591, PA3613, PA3764, PA3992, PA4015, PA4019, PA4025, PA4041, PA4121, PA4122, PA4128, PA4171, PA4177, PA4336, PA4634, PA4676, PA4773, PA4872, PA4949, PA5093, PA5237, PA5326, PA5357, PA5435,
PA5465, pabC, panD, pcaC, pchB, pckA, pfpI, pheA, pheC, phhB, phnA, phnB, phr, phzE1, ppc, prpB, psd, purK, pyrF, ribB, rmlB, sdaA, sdaB, sltB1, speA,
speC, speD, thrC, trpA, trpB, trpC, trpE, trpG
